# nucleobase transmembrane transporter activity

Organism: Arabidopsis thaliana
Source: Gene Ontology annotations
Aspect: molecular function
Evidence codes: IBA biological aspect of ancestor; IDA direct assay; IEA electronic annotation

Enables the transfer of a nucleobase, any nitrogenous base that is a constituent of a nucleoside, nucleotide, or nucleic acidfrom one side of a membrane to the other.

Genes annotated directly (3):
- AZG1 (AZA-guanine resistant1): enables, IEA
- AZG2 (Xanthine/uracil permease family protein): enables, IEA
- NCS1 (permease, cytosine/purines, uracil, thiamine, allantoin family protein): enables, IDA PMID:22474184; IBA

Further genes annotated to more specific terms (28):
UPS1, UPS5, PDE135, PUP19, PUP16, PUP12, ATPUP13, PUP11, PUP9, PUP18, PUP17, PUP6, PUP15, AT4G18220, PUP8, PUP5, PUP2, PUP4, PUP14, AT4G18205, UPS2, NAT12, PUP1, PUP10, PUP3,
AT1G57980, ATPUP20, PUP7

Identifier: GO:0015205
Parent terms: is a transmembrane transporter activity
Child terms with annotated genes: purine nucleobase transmembrane transporter activity (28); pyrimidine nucleobase transmembrane transporter activity (5)
